Drugs and their targets in the Therapeutic Target Database (DSigDB)
Organism: Homo sapiens
Each line gives the genes, then the name.

inhibitor of GNRHR -> CHEMBL427976
inhibitor of GNRHR -> CHEMBL407661
inhibitor of GNRHR -> CHEMBL411381
inhibitor of GNRHR -> CHEMBL428795
inhibitor of GNRHR -> CHEMBL415380
inhibitor of GOT1 -> 2-(2-ethoxyethyl)-3-ethylbut-2-enedioic acid
inhibitor of GOT1 -> (aminooxy)acetic acid
inhibitor of GPBAR1 -> Bile acid
agonist of GPR119, HTR1A; drug s of GPR119 -> IPSAPIRONE
inhibitor of GRIA1 -> Piriqualone
inhibitor of GRIA1 -> CNQX
inhibitor of GRIA1 -> (S)-AMPA
inhibitor of GRIA1 -> Zonampanel
inhibitor of GRIA1 -> GYKI-53655
inhibitor of GRIA1 -> Gyki-52466
inhibitor of GRIA1 -> Willardiine
inhibitor of GRIA1 -> Philanthotoxin 343
inhibitor of GRIA1 -> CHEMBL1096289
inhibitor of GRIA1 -> argiotoxin 636
drug s of GRIA1 -> Farampator
inhibitor of GRIA1, GRIK1 -> ampa
inhibitor of GRIA1, GRIK1, ADORA3 -> kainic acid
inhibitor of GRIK1 -> UBP302
inhibitor of GRIK1 -> domoric acid
inhibitor of GRIK1 -> 2S,4R-4-Methylglutamate
inhibitor of GRIK1 -> CHEMBL482080
inhibitor of GRIK1 -> 2-AMINO-3-(4-HYDROXY-1,2,5-OXADIAZOL-3-YL)PROPIONIC ACID (STRUCTURAL MIX)
inhibitor of GRIK1 -> CHEMBL154700
antagonist of GRIK1; drug s of GRIK1 -> topiramate
inhibitor of GRIK1 -> CHEMBL225612
inhibitor of GRIK1 -> CHEMBL594840
inhibitor of GRIA1, GRIK1; antagonist of GRIK1; drug s of GRIK1 -> Tezampanel
inhibitor of GRIK1 -> Dihydrokainic acid
inhibitor of GRIK1 -> CHEMBL267276
inhibitor of GRIN1 -> D-cycloserine
inhibitor of GRIN1 -> 5,7-Dichlorokynurenic acid
inhibitor of GRIN1 -> CHEMBL43846
inhibitor of GRIN1 -> cycloleucine
inhibitor of GRIN1 -> CHEMBL42415
inhibitor of GRIN1 -> DCQX
